Organism: Rattus norvegicus
Source: Rat Genome Database, Mammalian Phenotype annotations

Genes whose perturbation gives this phenotype (1):
- Gla (galactosidase, alpha): PMID:34320241

Phenotype: decreased mean corpuscular hemoglobin
less than the average levels of hemoglobin contained in an erythrocyte
Identifier: MP:0005562
Synonyms: decreased MCH; decreased mean corpuscular haemoglobin; low MCH; low mean corpuscular haemoglobin; low mean corpuscular hemoglobin; reduced mean corpuscular haemoglobin
Parent terms: is a abnormal mean corpuscular hemoglobin
